calcium-dependent protein serine/threonine kinase activity
Caenorhabditis elegans, Gene Ontology annotations

Calcium-dependent catalysis of the reactions: ATP + a protein serine = ADP + protein serine phosphate; and ATP + a protein threonine = ADP + protein threonine phosphate.

Identifier: GO:0009931
Parent terms: is a protein serine/threonine kinase activity
Child terms with annotated genes: calcium,diacylglycerol-dependent serine/threonine kinase activity (1)
Aspect: molecular function
Evidence codes: IBA biological aspect of ancestor

Genes annotated directly (3):
- mnk-1 (MAP kinase-interacting serine/threonine-protein kinase mnk-1): enables, IBA
- mak-1 (MAP kinase-activated protein kinase mak-1): enables, IBA
- mak-2 (MAP kinase-activated protein kinase mak-2): enables, IBA

Further genes annotated to more specific terms (1):
- pkc-2 (Protein kinase C;Protein kinase C-like 2)
